Relations of Homo sapiens ANXA11 in curated interaction databases, through Pathway Commons

ANXA11 interacts with ALDH4A1 (BioGRID) [PMID 35831314]; ALDH7A1 (BioGRID) [PMID 35831314]; ALG2 (BioGRID/HPRD) [PMID 11883939, 12445460, 20691033]; ANXA2 (BioGRID) [PMID 26344197]; ANXA3 (BioGRID) [PMID 22939629]; ARSA (IntAct/BioGRID) [PMID 32296183]; ASS1 (BioGRID) [PMID 26344197]; ATP4A (BioGRID) [PMID 17255364]; BAG3 (BioGRID) [PMID 23824909]; C11orf54 (BioGRID) [PMID 26344197]; CALD1 (BioGRID) [PMID 35271311]; CCDC8 (BioGRID) [PMID 24711643]; CCNF (BioGRID) [PMID 36114006]; CD81 (IntAct/BioGRID) [PMID 30024968, 32900848]; CDC42 (BioGRID) [PMID 31478661]; CDC5L (IntAct/BioGRID) [PMID 20467437]; CEP55 (IntAct/BioGRID) [PMID 25416956, 25910212, 31515488, 32296183]; CFTR (IntAct) [PMID 36012204]; CISD1 (BioGRID) [PMID 26344197]; CMBL (BioGRID) [PMID 35831314]; CST6 (IntAct/BioGRID) [PMID 28514442]; CUL4B (BioGRID) [PMID 28225217]; CUL5 (IntAct/BioGRID) [PMID 21145461]; EGFR (IntAct/BioGRID) [PMID 34591612]; ENO2 (IntAct/BioGRID/HPRD) [PMID 16169070].
ANXA11 interacts with EWSR1 (BioGRID) [PMID 21516116]; FAHD2A (BioGRID) [PMID 35831314]; FH (BioGRID) [PMID 26344197]; FUBP1 (IntAct/BioGRID) [PMID 26344197, 32296183]; GOT1 (BioGRID) [PMID 26344197]; GPI (BioGRID) [PMID 35831314]; HLA-DRA (BioGRID) [PMID 20458337]; HLA-DRB1 (BioGRID) [PMID 20458337]; HLA-DRB3 (BioGRID) [PMID 20458337]; HLA-DRB4 (BioGRID) [PMID 20458337]; HLA-DRB5 (BioGRID) [PMID 20458337]; HNRNPH3 (IntAct/BioGRID/HPRD) [PMID 16169070]; HSPA8 (BioGRID) [PMID 32687490]; HSPBP1 (BioGRID) [PMID 35271311]; HTRA4 (IntAct/BioGRID) [PMID 31470122]; JUN (IntAct) [PMID 25609649]; KRTAP13-2 (IntAct/BioGRID) [PMID 32296183]; KRTAP6-2 (IntAct/BioGRID) [PMID 32296183]; LDHA (BioGRID) [PMID 26344197]; LGALS1 (BioGRID) [PMID 26344197]; LGALS9 (BioGRID) [PMID 31995728]; MIF (BioGRID) [PMID 26344197]; NDUFV1 (BioGRID) [PMID 26344197]; NFKBID (IntAct/BioGRID) [PMID 32296183]; NHERF2 (BioGRID) [PMID 26344197].
ANXA11 interacts with NIT2 (BioGRID) [PMID 35831314]; NQO1 (BioGRID) [PMID 35831314]; NRAS (IntAct) [PMID 34591642]; NTRK1 (BioGRID) [PMID 25921289]; OAT (BioGRID) [PMID 35271311]; OGT (BioGRID) [PMID 32994395]; OTULIN (BioGRID) [PMID 36398858]; PARP1 (BioGRID) [PMID 35013556]; PCBP1 (BioGRID) [PMID 26344197]; PDCD6 (IntAct/BioGRID/HPRD) [PMID 11883939, 18256029, 25416956, 25910212, 31515488]; PDHA1 (BioGRID) [PMID 26344197]; PEF1 (BioGRID) [PMID 26344197]; PGM1 (BioGRID) [PMID 35831314]; PIR (BioGRID) [PMID 35831314]; PLEKHA4 (BioGRID) [PMID 31091453]; PLSCR1 (IntAct/BioGRID/HPRD) [PMID 16189514, 31515488]; PMM2 (BioGRID) [PMID 35831314]; PRDX2 (BioGRID) [PMID 26344197]; PRDX3 (BioGRID) [PMID 35271311]; PRKN (IntAct/BioGRID) [PMID 25959826, 35509820]; RAC1 (BioGRID) [PMID 26344197]; RIGI (BioGRID) [PMID 32513696]; RNF208 (BioGRID) [PMID 31862882]; RPS21 (BioGRID) [PMID 22939629]; S100A6 (BioGRID/HPRD) [PMID 10037139, 12601007].
ANXA11 interacts with SIRT7 (BioGRID) [PMID 22586326]; SLC25A5 (BioGRID) [PMID 22939629]; SRI (HPRD) [PMID 9268363]; STX12 (BioGRID) [PMID 26344197]; STXBP2 (BioGRID) [PMID 22939629]; TFG (IntAct/BioGRID) [PMID 25416956, 25910212, 31515488]; TOMM40 (BioGRID) [PMID 26344197]; TOP3B (BioGRID) [PMID 35748872]; TP53BP1 (IntAct/BioGRID) [PMID 29656893]; TRIM28 (BioGRID) [PMID 29955894]; TRIM67 (BioGRID) [PMID 36215168]; TST (BioGRID) [PMID 35831314]; UBQLN2 (BioGRID) [PMID 33277362]; VCP (BioGRID) [PMID 29540532]; WWOX (IntAct/BioGRID) [PMID 32296183]; ZDHHC17 (IntAct/BioGRID) [PMID 24705354]; ZDHHC5 (IntAct) [PMID 31402609]; ZRANB1 (BioGRID) [PMID 35944360].